craniopharyngioma
Danio rerio, Alliance of Genome Resources disease annotations

A benign pituitary-region neoplasm that originates from Rathke's pouch. The two major histologic and clinical subtypes are adamantinous (or classical) craniopharyngioma and papillary craniopharyngioma. The adamantinous form presents in children and adolescents as an expanding cystic lesion in the pituitary region. The cystic cavity is filled with a black viscous substance and histologically the tumor is composed of adamantinomatous epithelium and areas of calcification and necrosis. Papillary craniopharyngiomas occur in adults, and histologically feature a squamous epithelium with papillations. (From Joynt, Clinical Neurology, 1998, Ch14, p50)

Identifier: DOID:3840
Synonyms: adult craniopharyngioma; adult craniopharyngiomas; Child Craniopharyngioma; Child Craniopharyngiomas; Craniopharyngiomas; neoplasm of Rathke's pouch
Parent terms: is a central nervous system benign neoplasm; is a neuroectodermal tumor
Evidence codes: IEA electronic annotation

Associated genes (1):
- pdgfra (platelet-derived growth factor receptor, alpha polypeptide): marker via orthology, IEA based on PDGFRA (Hsa)
